MEOX2 (mesenchyme homeobox 2)
Homo sapiens, ChEA3 tissue library, urinary

Content: genes co-expressed with the factor in samples of this tissue

Co-expressed genes (300):
RP11-632K21.6, MRPL49P2, H2AC14, CLDN5, RP11-47A17.2, RP11-511P7.4, CYCSP26, GIMAP6, TCF4, PREX2, GIMAP8, H2AC17, RP1-34B20.21, ACVRL1, MCTP1, AC104650.1, TIE1, CALCRL, RPL39P6, H2AC4, SHE, DLL4, GASK1B, LAMA4, H4C9,
NUAK1, UBE2DNL, ANO2, GIMAP4, RASSF2, ANGPT2, CAV1, BMX, EXOC6, FAM124B, H2AC8, VWF, SGCD, OR5AS1, FLI1, H4C13, CSGALNACT1, CALHM5, RP11-415D17.1, H1-5, RAPGEF5, CLEC14A, H2BC10, HECW2, AFAP1L1,
KCTD12, EIF4EBP2P2, H2AC11, FAM43A, IGHVII-43-1D, NFIB, CD93, AC013286.1, ASPN, FNDC1, RP11-179D22.1, CLEC1A, AC008746.9, RP11-477L16.2, MYCT1, ZEB1, MMP16, GIMAP1-GIMAP5, KERA, H2BC7, H3C3, RP11-263C24.3, CDK17, PHACTR2, CNTNAP3P2,
LRRC70, DCLK1, S1PR1, COL6A6, ATL3, SPARCL1, EPHA3, FILIP1, PDE2A, CAVIN2, MYH8, RELL1, MEF2C, PALD1, RP11-403D15.1, ZNF521, MYH3, STAB1, HCFC2, DYSF, RP11-712B9.6, RAB30, DOCK9, RP11-447G11.1, FES,
HSPD1P16, GRK5, OGN, PI15, JCAD, RP11-693N9.2, ICAM2, DEFA3, PCDH12, TTN, MPDZ, PALMD, FAT4, KDR, OR5BQ1P, RPL12P24, RP11-106E7.1, H2BC3, SLFN12, RP11-718B12.5, POLR2KP2, GAB3, ARHGAP31, MMRN2, H2BC13,
CYTL1, RP11-239C9.1, BMP6, DPYSL2, RP11-927P21.4, RASIP1, GRAP, MFAP5, SNRK, CASQ2, CDH5, H2BC8, ADAMTS18, COL14A1, DOCK4, MSRB3, TLR4, H3C12, GIMAP2, HSPG2, SCN7A, RP11-10A2.1, OR1L4, LMOD2, H2BC6,
FHIP2A, MYL1, ARRB1, TNFRSF10C, PPP1R1AP1, SYNPO2, TDRD10, TNFSF18, TGFBR2, LHX6, PRKCH, AC073621.2, RP11-277I20.2, CCDC85A, ADGRL4, ECSCR, CHST7, CEACAM21, SWAP70, TAL1, UTRN, RPS29P22, CAPN11, NOD1, UVRAG,
CRIM1, H3C10, CAVIN1, RBMS3, PLN, PPEF2, EGFL7, ST6GALNAC5, OR5AO1P, KLHL41, FZD4, FLT4, ADCY4, MBNL1, TRPC6, PXDN, DIPK2B, ITM2A, C2CD4B, PLXND1, PECAM1, RP11-347C12.8, H2AC19, PPP1R3A, UACA,
PLSCR4, VASH1, MAP3K3, RPS6KA2, SRPX, TXNDC5, ARHGAP18, HERC1, PPP1R16B, HHIP, PTPRB, CASP12, H2BC17, CEP68, AC096921.2, APOL3, LTBP2, PDGFRL, FMNL3, DDR2, ZNF366, AC003080.4, SNTB2, COL5A2, TNXB,
ADAMTS2, PDLIM3, RHOJ, TMOD2, MYOM1, PGF, NEB, PKHD1L1, MCAM, THSD1, GNG11, CA3, TSPAN11, N4BP3, H2BC11, CTNNA3, ABCD2, RAB33B, THBS1, PSAT1P3, SYT11, OR5BP1P, ROBO4, COL15A1, GIMAP1,
NHSL2, ASB5, LIFR, CETP, ADAMTS6, ITGA5, MYO5A, EFEMP1, HTR1B, GUCY1A2, ELN, RP11-142C4.5, CTD-2372A4.1, RP11-582E3.5, COL3A1, H3C6, SYNE3, MMRN1, FGD5, PRRX1, EDN1, TM6SF1, PIK3CG, LDB2, HYAL2,
MFNG, XIRP1, PZP, WASHC4, CYCSP40, COL1A2, OTOF, RGS3, GALNT15, PDE3A, BCL6B, PPM1F, GLT8D2, CPED1, RUNX1T1, CYP2AC1P, RP11-383F6.1, MOV10L1, ITGA1, RP1-197J16.2, RP11-280O24.3, GRIA2, NIBAN1, SOX17, EBF3
